Disease: hypogonadotropic hypogonadism 24 without anosmia
Species: Homo sapiens
Database: Alliance of Genome Resources disease annotations
Description: A hypogonadotropic hypogonadism that has material basis in homozygous or compound heterozygous mutation in the FSHB gene on chromosome 11p14.
Identifier: DOID:0090088
Synonyms: HH24; hypogonadotropic hypogonadism 24 with or without anosmia; isolated follicle-stimulating hormone deficiency; isolated FSH deficiency
Parent terms: is a autosomal recessive disease; is a hypogonadotropic hypogonadism; is a oligospermia
Evidence codes: IAGP association of genotype and phenotype

Associated genes (1):
- FSHB (follicle stimulating hormone subunit beta): implicated, IAGP
